# tail movement decreased

Organism: Caenorhabditis elegans
Source: WormBase phenotype annotations

Animals exhibit a decrease in the movement of the most posterior portion of the body to a new location compared to control.

Genes whose perturbation gives this phenotype (1):
- apm-1 (MHD domain-containing protein): (RNAi) WBPaper00004278

Identifier: WBPhenotype:0002306
Parent terms: is a tail behavior variant; is a tail movement variant
